TG(22:1(13Z)/15:0/22:5(4Z,7Z,10Z,13Z,16Z))
Homo sapiens, Harmonizome dataset HMDB Metabolites of Enzymes

Link: http://www.hmdb.ca/metabolites/HMDB51434
Set type: metabolite
Association: protein-metabolite associations by manual literature curation
Measurement: association by literature curation

Genes (34):
- APOA1 (apolipoprotein A1)
- APOA4 (apolipoprotein A4)
- APOA5 (apolipoprotein A5)
- APOB (apolipoprotein B)
- APOC3 (apolipoprotein C3)
- APOE (apolipoprotein E)
- CD36 (CD36 molecule (CD36 blood group))
- CEL (carboxyl ester lipase)
- CES1 (carboxylesterase 1)
- CETP (cholesteryl ester transfer protein)
- CPT1A (carnitine palmitoyltransferase 1A)
- CPT1B (carnitine palmitoyltransferase 1B)
- CPT2 (carnitine palmitoyltransferase 2)
- DGAT1 (diacylglycerol O-acyltransferase 1)
- DGAT2 (diacylglycerol O-acyltransferase 2)
- LIPA (lipase A, lysosomal acid type)
- LIPC (lipase C, hepatic type)
- LIPE (lipase E, hormone sensitive type)
- LIPF (lipase F, gastric type)
- LIPG (lipase G, endothelial type)
- LPL (lipoprotein lipase)
- MGLL (monoglyceride lipase)
- MOGAT1 (monoacylglycerol O-acyltransferase 1)
- MOGAT2 (monoacylglycerol O-acyltransferase 2)
- MOGAT3 (monoacylglycerol O-acyltransferase 3)
- MTTP (microsomal triglyceride transfer protein)
- P4HB (prolyl 4-hydroxylase subunit beta)
- PLB1 (phospholipase B1)
- PNLIP (pancreatic lipase)
- PNLIPRP1 (pancreatic lipase related protein 1)
- PNLIPRP2 (pancreatic lipase related protein 2 (gene/pseudogene))
- PNPLA3 (patatin like domain 3, 1-acylglycerol-3-phosphate O-acyltransferase)
- PNPLA4 (patatin like domain 4, phospholipase and triacylglycerol lipase)
- SLC27A1 (solute carrier family 27 member 1)
